gskt
Drosophila melanogaster, FlyEnrichr library GO Molecular Function 2018

Set type: genes annotated to a Gene Ontology molecular function

Genes (87):
- mbt (mushroom bodies tiny)
- CycD (Cyclin D)
- CG11099 (uncharacterized protein)
- Mo25 (Mo25)
- polo (polo)
- Bub1 (Bub1 kinase)
- Cdk5 (Cyclin-dependent kinase 5)
- CG42366 (uncharacterized protein)
- Dyrk2 (Dual-specificity tyrosine phosphorylation-regulated kinase 2)
- lok (loki)
- Stlk (Ste20-like kinase)
- Drak (Death-associated protein kinase related)
- sqa (spaghetti-squash activator)
- aurB (aurora B)
- CycA (Cyclin A)
- CG17528 (uncharacterized protein)
- dco (discs overgrown)
- Pka-C2 (Protein kinase, cAMP-dependent, catalytic subunit 2)
- Tao (Tao)
- Pka-C1 (Protein kinase, cAMP-dependent, catalytic subunit 1)
- CycG (Cyclin G)
- dop (drop out)
- Slik (Sterile20-like kinase)
- Gcn2 (Gcn2)
- Pkn (Protein kinase N)
- InR (Insulin-like receptor)
- Asator (asator)
- Nek2 (Nek2)
- Pka-C3 (Protein kinase, cAMP-dependent, catalytic subunit 3)
- Pink1 (PTEN-induced putative kinase 1)
- mTor (mechanistic Target of rapamycin)
- tor (torso)
- Nuak (Nuak family kinase)
- msn (misshapen)
- trc (tricornered)
- CycJ (Cyclin J)
- Cdk4 (Cyclin-dependent kinase 4)
- CycE (Cyclin E)
- dnt (doughnut on 2)
- Cdk8 (Cyclin-dependent kinase 8)
- CG32944 (uncharacterized protein)
- CG3008 (uncharacterized protein)
- Mkk4 (MAP kinase kinase 4)
- S6kII (Ribosomal protein S6 kinase II)
- gwl (greatwall)
- CG7236 (uncharacterized protein)
- CG31145 (uncharacterized protein)
- Pitslre (pitslre)
- CG5790 (uncharacterized protein)
- Cdk7 (Cyclin-dependent kinase 7)
- Ilk (Integrin linked kinase)
- wts (warts)
- Ddr (Discoidin domain receptor)
- Srpk79D (Serine-arginine protein kinase at 79D)
- SAK (Sak kinase)
- aurA (aurora A)
- CG12069 (uncharacterized protein)
- Takl2 (Tak1-like 2)
- Wee1 (Wee1 kinase)
- CycB (Cyclin B)
- Rok (Rho kinase)
- Alk (Anaplastic lymphoma kinase)
- Gprk2 (G protein-coupled receptor kinase 2)
- Src42A (Src oncogene at 42A)
- Madm (MLF1-adaptor molecule)
- Cdk1 (Cyclin-dependent kinase 1)
- mei-41 (meiotic 41)
- aPKC (atypical protein kinase C)
- Taf1 (TBP-associated factor 1)
- FER (FER tyrosine kinase)
- gek (genghis khan)
- Tcs5 (Threonyl-carbamoyl synthesis 5)
- PKD (Protein Kinase D)
- CG9222 (uncharacterized protein)
- Takl1 (Tak1-like 1)
- Ire1 (Inositol-requiring enzyme-1)
- JIL-1 (JIL-1 kinase)
- Csk (C-terminal Src kinase)
- ninaC (neither inactivation nor afterpotential C)
- Ror (Ror)
- Cdk9 (Cyclin-dependent kinase 9)
- PhKgamma (Phosphorylase kinase gamma)
- LIMK1 (LIM domain kinase 1)
- Mps1 (Monopolar spindle 1)
- drl (derailed)
- CkIIbeta (Casein kinase II beta subunit)
- Gprk1 (G protein-coupled receptor kinase 1)
